Organism: Homo sapiens
Source: Human Phenotype Ontology gene annotations

Genes with this phenotype in their diseases (7):
- ABCA4 (ATP binding cassette subfamily A member 4): Stargardt disease (ORPHA:827, very frequent)
- CNGB3 (cyclic nucleotide gated channel subunit beta 3): Stargardt disease (ORPHA:827, very frequent)
- ELOVL4 (ELOVL fatty acid elongase 4): Stargardt disease (ORPHA:827, very frequent)
- PROM1 (prominin 1): Stargardt disease (ORPHA:827, very frequent)
- PRPH2 (peripherin 2): Stargardt disease (ORPHA:827, very frequent)
- RLBP1 (retinaldehyde binding protein 1): Bothnia retinal dystrophy (ORPHA:85128, frequent)
- RS1 (retinoschisin 1): X-linked retinoschisis (ORPHA:792, frequent)

Further genes annotated to more specific terms (61):
AHR AP3D1 APOE ATF6 BLOC1S3 BLOC1S5 CACNA1F CFAP418 CFHR1 CFHR3 CLN3 CNGA3 CTNNA1 DCT FOXC1 FSD1L FZD4 FZD5 GDF3 GDF6 GNAT2 GPR143 HMCN1 HPS4 HPS5
HPS6 IDH3G IKBKG IMPG1 ITPR1 LRP5 MC1R MFRP MTSS2 NEU1 OAT OCA2 OFD1 PAX6 PDE6C PDE6G PDE6H PRR12 RAB28 RBP4 RDH5 RHO RPE65 RPGR RPGRIP1
SLC24A5 SLC25A19 SLC38A8 SLC45A2 TLCD3B TRIM44 TULP1 TYR UGP2 VCAN WT1

Phenotype: Abnormal foveal morphology
An abnormality of the fovea centralis, the central area of the macula that mediates central, high resolution vision and contains the largest concentration of cone cells in the retina.
Identifier: HP:0000493
Synonyms: Abnormality of the fovea
Parent terms: is a Abnormal macular morphology
Child terms with annotated genes: Aplasia/Hypoplasia of the fovea (37); Foveoschisis (2); Ectopic fovea (3); Foveal atrophy (3); Abnormal foveal pigmentation (8); Absent foveal reflex (22); Dull foveal reflex (3)
